Desmoplastic small round cell tumor ORPHA:83469
Homo sapiens, Enrichr library Orphanet Augmented 2021

Set type: genes associated with a disease
Resource: http://www.orphadata.org/

Genes (102):
- ARHGAP11A (Rho GTPase activating protein 11A)
- CBX2 (chromobox 2)
- CCT8 (chaperonin containing TCP1 subunit 8)
- CDC25A (cell division cycle 25A)
- CDC45 (cell division cycle 45)
- CDCA5 (cell division cycle associated 5)
- CDT1 (chromatin licensing and DNA replication factor 1)
- CHAF1A (chromatin assembly factor 1 subunit A)
- CPSF6 (cleavage and polyadenylation specific factor 6)
- DDX11 (DEAD/H-box helicase 11)
- DDX12P (DEAD/H-box helicase 12, pseudogene)
- DHX15 (DEAH-box helicase 15)
- DHX9 (DExH-box helicase 9)
- DKC1 (dyskerin pseudouridine synthase 1)
- DNMT1 (DNA methyltransferase 1)
- DTL (denticleless E3 ubiquitin protein ligase adapter)
- EFTUD2 (elongation factor Tu GTP binding domain containing 2)
- EIF3B (eukaryotic translation initiation factor 3 subunit B)
- EME1 (essential meiotic structure-specific endonuclease 1)
- ESPL1 (extra spindle pole bodies like 1, separase)
- EWSR1 (EWS RNA binding protein 1)
- EXOSC10 (exosome component 10)
- FANCI (FA complementation group I)
- GART (phosphoribosylglycinamide formyltransferase, phosphoribosylglycinamide synthetase, phosphoribosylaminoimidazole synthetase)
- HAUS5 (HAUS augmin like complex subunit 5)
- HNRNPA1 (heterogeneous nuclear ribonucleoprotein A1)
- HNRNPA2B1 (heterogeneous nuclear ribonucleoprotein A2/B1)
- HNRNPAB (heterogeneous nuclear ribonucleoprotein A/B)
- HNRNPC (heterogeneous nuclear ribonucleoprotein C)
- HNRNPD (heterogeneous nuclear ribonucleoprotein D)
- HNRNPH1 (heterogeneous nuclear ribonucleoprotein H1)
- HNRNPK (heterogeneous nuclear ribonucleoprotein K)
- HNRNPM (heterogeneous nuclear ribonucleoprotein M)
- HNRNPR (heterogeneous nuclear ribonucleoprotein R)
- HNRNPU (heterogeneous nuclear ribonucleoprotein U)
- HSP90AB1 (heat shock protein 90 alpha family class B member 1)
- ILF2 (interleukin enhancer binding factor 2)
- ILF3 (interleukin enhancer binding factor 3)
- KHDRBS1 (KH RNA binding domain containing, signal transduction associated 1)
- KIF18B (kinesin family member 18B)
- KIF22 (kinesin family member 22)
- KIF2C (kinesin family member 2C)
- KIFC1 (kinesin family member C1)
- LAS1L (LAS1 like ribosome biogenesis factor)
- MCM10 (minichromosome maintenance 10 replication initiation factor)
- MCM2 (minichromosome maintenance complex component 2)
- MCM3 (minichromosome maintenance complex component 3)
- MCM4 (minichromosome maintenance complex component 4)
- MCM7 (minichromosome maintenance complex component 7)
- NASP (nuclear autoantigenic sperm protein)
- NAT10 (N-acetyltransferase 10)
- NCAPD2 (non-SMC condensin I complex subunit D2)
- NOLC1 (nucleolar and coiled-body phosphoprotein 1)
- NONO (non-POU domain containing octamer binding)
- NOP56 (NOP56 ribonucleoprotein)
- NOP58 (NOP58 ribonucleoprotein)
- NPM1 (nucleophosmin 1)
- NSUN2 (NOP2/Sun RNA methyltransferase 2)
- NUCLEOLIN (nucleolin multifunctional protein)
- NUP107 (nucleoporin 107)
- NUP188 (nucleoporin 188)
- ORC1 (origin recognition complex subunit 1)
- PA2G4 (proliferation-associated 2G4)
- PDCD11 (programmed cell death 11)
- PFAS (phosphoribosylformylglycinamidine synthase)
- PNN (pinin, desmosome associated protein)
- POLE (DNA polymerase epsilon, catalytic subunit)
- PPM1G (protein phosphatase, Mg2+/Mn2+ dependent 1G)
- PTBP1 (polypyrimidine tract binding protein 1)
- RAD54L (RAD54 like)
- RANBP1 (RAN binding protein 1)
- RBBP7 (RB binding protein 7, chromatin remodeling factor)
- RBMX (RNA binding motif protein X-linked)
- RCC1 (regulator of chromosome condensation 1)
- RFC5 (replication factor C subunit 5)
- RFWD3 (ring finger and WD repeat domain 3)
- RNPS1 (RNA binding protein with serine rich domain 1)
- SERBP1 (SERPINE1 mRNA binding protein 1)
- SF3A3 (splicing factor 3a subunit 3)
- SF3B3 (splicing factor 3b subunit 3)
- SFPQ (splicing factor proline and glutamine rich)
- SMARCC1 (SWI/SNF related BAF chromatin remodeling complex subunit C1)
- SNRNP200 (small nuclear ribonucleoprotein U5 subunit 200)
- SPAG5 (sperm associated antigen 5)
- SRRT (serrate, RNA effector molecule)
- SRSF3 (serine and arginine rich splicing factor 3)
- SSRP1 (structure specific recognition protein 1)
- SUPT16H (SPT16 homolog, facilitates chromatin remodeling subunit)
- TCERG1 (transcription elongation regulator 1)
- TCOF1 (treacle ribosome biogenesis factor 1)
- TICRR (TOPBP1 interacting checkpoint and replication regulator)
- TIMELESS (timeless circadian regulator)
- TONSL (tonsoku like, DNA repair protein)
- TRA2B (transformer 2 beta homolog)
- TRAIP (TRAF interacting protein)
- TROAP (trophinin associated protein)
- UBAP2L (ubiquitin associated protein 2 like)
- UHRF1 (ubiquitin like with PHD and ring finger domains 1)
- WDR62 (WD repeat domain 62)
- WT1 (WT1 transcription factor)
- XPO5 (exportin 5)
- ZWINT (ZW10 interacting kinetochore protein)
